Organism: Drosophila melanogaster
Source: FlyBase phenotype annotations (phenotypic class, or the anatomical structure affected)

Genes whose perturbation gives this phenotype (2):
- Dr (Drop): Dr<Δ68> PMID:9486795
- numb (numb): numb<1> PMID:9428422

Phenotype: muscle cell of abdominal 1 ventral acute muscle 2
Any muscle cell (FBbt:00005074) that is part of some abdominal 1 ventral acute muscle 2 (FBbt:00058468).
Identifier: FBbt:00000645
Synonyms: A1 VA2 cell
Parent terms: is a abdominal 1 ventral acute muscle cell; is a muscle cell of ventral acute muscle 2; part of abdominal 1 ventral acute muscle 2
